Organism: Homo sapiens
Source: miEAA, MNDR precursor

microRNAs (539):
hsa-let-7a-1 hsa-let-7a-2 hsa-let-7a-3 hsa-let-7b hsa-let-7c hsa-let-7d hsa-let-7e hsa-let-7f-1 hsa-let-7f-2 hsa-let-7g hsa-let-7i hsa-mir-1-1 hsa-mir-1-2 hsa-mir-100 hsa-mir-101-1 hsa-mir-101-2 hsa-mir-103a-1 hsa-mir-103a-2 hsa-mir-103b-1 hsa-mir-103b-2 hsa-mir-105-1 hsa-mir-105-2 hsa-mir-106a hsa-mir-106b hsa-mir-107
hsa-mir-10a hsa-mir-10b hsa-mir-1179 hsa-mir-1180 hsa-mir-1181 hsa-mir-1183 hsa-mir-1202 hsa-mir-1207 hsa-mir-122 hsa-mir-1224 hsa-mir-1227 hsa-mir-1228 hsa-mir-1229 hsa-mir-1231 hsa-mir-1233-1 hsa-mir-1233-2 hsa-mir-1234 hsa-mir-1236 hsa-mir-124-1 hsa-mir-124-2 hsa-mir-124-3 hsa-mir-1245a hsa-mir-1245b hsa-mir-1246 hsa-mir-1247
hsa-mir-1249 hsa-mir-1256 hsa-mir-1258 hsa-mir-125a hsa-mir-125b-1 hsa-mir-125b-2 hsa-mir-126 hsa-mir-1260a hsa-mir-1266 hsa-mir-127 hsa-mir-1271 hsa-mir-1273c hsa-mir-1275 hsa-mir-128-1 hsa-mir-128-2 hsa-mir-1285-1 hsa-mir-1285-2 hsa-mir-1286 hsa-mir-1287 hsa-mir-129-1 hsa-mir-129-2 hsa-mir-1290 hsa-mir-1293 hsa-mir-1296 hsa-mir-1297
hsa-mir-1299 hsa-mir-1301 hsa-mir-1302-1 hsa-mir-1302-2 hsa-mir-1302-3 hsa-mir-1302-4 hsa-mir-1302-5 hsa-mir-1302-6 hsa-mir-1302-7 hsa-mir-1302-8 hsa-mir-1303 hsa-mir-1305 hsa-mir-130a hsa-mir-130b hsa-mir-132 hsa-mir-1322 hsa-mir-1323 hsa-mir-133a-1 hsa-mir-133a-2 hsa-mir-134 hsa-mir-135a-1 hsa-mir-135a-2 hsa-mir-135b hsa-mir-136 hsa-mir-137
hsa-mir-138-1 hsa-mir-138-2 hsa-mir-139 hsa-mir-140 hsa-mir-141 hsa-mir-142 hsa-mir-143 hsa-mir-144 hsa-mir-145 hsa-mir-1469 hsa-mir-146a hsa-mir-146b hsa-mir-1471 hsa-mir-147a hsa-mir-147b hsa-mir-148a hsa-mir-148b hsa-mir-149 hsa-mir-150 hsa-mir-151a hsa-mir-151b hsa-mir-152 hsa-mir-153-1 hsa-mir-153-2 hsa-mir-154
hsa-mir-155 hsa-mir-15a hsa-mir-15b hsa-mir-16-1 hsa-mir-16-2 hsa-mir-17 hsa-mir-181a-1 hsa-mir-181a-2 hsa-mir-181b-1 hsa-mir-181b-2 hsa-mir-181c hsa-mir-181d hsa-mir-182 hsa-mir-1827 hsa-mir-183 hsa-mir-184 hsa-mir-185 hsa-mir-186 hsa-mir-187 hsa-mir-188 hsa-mir-18a hsa-mir-18b hsa-mir-1909 hsa-mir-190a hsa-mir-190b
hsa-mir-191 hsa-mir-1915 hsa-mir-192 hsa-mir-193a hsa-mir-193b hsa-mir-194-1 hsa-mir-194-2 hsa-mir-195 hsa-mir-196a-1 hsa-mir-196b hsa-mir-197 hsa-mir-198 hsa-mir-199a-1 hsa-mir-199a-2 hsa-mir-199b hsa-mir-19a hsa-mir-19b-1 hsa-mir-19b-2 hsa-mir-200a hsa-mir-200b hsa-mir-200c hsa-mir-202 hsa-mir-204 hsa-mir-205 hsa-mir-208b
hsa-mir-20a hsa-mir-20b hsa-mir-21 hsa-mir-210 hsa-mir-211 hsa-mir-2110 hsa-mir-212 hsa-mir-214 hsa-mir-216a hsa-mir-216b hsa-mir-217 hsa-mir-218-1 hsa-mir-218-2 hsa-mir-22 hsa-mir-221 hsa-mir-222 hsa-mir-223 hsa-mir-224 hsa-mir-2355 hsa-mir-23a hsa-mir-23b hsa-mir-24-1 hsa-mir-24-2 hsa-mir-25 hsa-mir-26a-1
hsa-mir-26a-2 hsa-mir-26b hsa-mir-27a hsa-mir-27b hsa-mir-28 hsa-mir-2861 hsa-mir-2909 hsa-mir-296 hsa-mir-297 hsa-mir-298 hsa-mir-299 hsa-mir-29a hsa-mir-29b-2 hsa-mir-29c hsa-mir-300 hsa-mir-301a hsa-mir-301b hsa-mir-302a hsa-mir-302b hsa-mir-302c hsa-mir-302d hsa-mir-302e hsa-mir-302f hsa-mir-30a hsa-mir-30b
hsa-mir-30c-1 hsa-mir-30c-2 hsa-mir-30d hsa-mir-30e hsa-mir-31 hsa-mir-3130-1 hsa-mir-3130-2 hsa-mir-3148 hsa-mir-3151 hsa-mir-3163 hsa-mir-3179-1 hsa-mir-3179-2 hsa-mir-3179-3 hsa-mir-3186 hsa-mir-3196 hsa-mir-32 hsa-mir-320a hsa-mir-320b-1 hsa-mir-320b-2 hsa-mir-320c-1 hsa-mir-320c-2 hsa-mir-320d-1 hsa-mir-320d-2 hsa-mir-320e hsa-mir-323a
hsa-mir-323b hsa-mir-324 hsa-mir-325 hsa-mir-326 hsa-mir-328 hsa-mir-329-1 hsa-mir-329-2 hsa-mir-330 hsa-mir-331 hsa-mir-335 hsa-mir-337 hsa-mir-338 hsa-mir-339 hsa-mir-33a hsa-mir-33b hsa-mir-340 hsa-mir-342 hsa-mir-345 hsa-mir-346 hsa-mir-34a hsa-mir-34b hsa-mir-34c hsa-mir-361 hsa-mir-362 hsa-mir-363
hsa-mir-365a hsa-mir-365b hsa-mir-367 hsa-mir-369 hsa-mir-370 hsa-mir-371a hsa-mir-372 hsa-mir-373 hsa-mir-374a hsa-mir-374b hsa-mir-376a-1 hsa-mir-376a-2 hsa-mir-376b hsa-mir-376c hsa-mir-377 hsa-mir-378a hsa-mir-378b hsa-mir-378c hsa-mir-378d-1 hsa-mir-378d-2 hsa-mir-378e hsa-mir-378f hsa-mir-378g hsa-mir-378h hsa-mir-378i
hsa-mir-379 hsa-mir-381 hsa-mir-382 hsa-mir-383 hsa-mir-384 hsa-mir-3940 hsa-mir-409 hsa-mir-410 hsa-mir-411 hsa-mir-421 hsa-mir-422a hsa-mir-423 hsa-mir-424 hsa-mir-425 hsa-mir-4257 hsa-mir-429 hsa-mir-4306 hsa-mir-431 hsa-mir-432 hsa-mir-433 hsa-mir-448 hsa-mir-449a hsa-mir-449b hsa-mir-449c hsa-mir-450a-1
hsa-mir-450a-2 hsa-mir-450b hsa-mir-451a hsa-mir-451b hsa-mir-452 hsa-mir-454 hsa-mir-455 hsa-mir-483 hsa-mir-484 hsa-mir-485 hsa-mir-486-1 hsa-mir-487b hsa-mir-488 hsa-mir-489 hsa-mir-490 hsa-mir-491 hsa-mir-492 hsa-mir-493 hsa-mir-494 hsa-mir-495 hsa-mir-497 hsa-mir-498 hsa-mir-499a hsa-mir-499b hsa-mir-500a
hsa-mir-500b hsa-mir-501 hsa-mir-503 hsa-mir-504 hsa-mir-505 hsa-mir-506 hsa-mir-507 hsa-mir-508 hsa-mir-509-1 hsa-mir-509-2 hsa-mir-509-3 hsa-mir-510 hsa-mir-511 hsa-mir-512-1 hsa-mir-512-2 hsa-mir-513a-1 hsa-mir-513a-2 hsa-mir-513b hsa-mir-513c hsa-mir-514a-1 hsa-mir-514a-2 hsa-mir-514a-3 hsa-mir-515-1 hsa-mir-515-2 hsa-mir-516a-1
hsa-mir-516a-2 hsa-mir-516b-1 hsa-mir-516b-2 hsa-mir-517a hsa-mir-517c hsa-mir-518a-1 hsa-mir-518a-2 hsa-mir-518b hsa-mir-518c hsa-mir-518e hsa-mir-518f hsa-mir-519a-1 hsa-mir-519a-2 hsa-mir-519b hsa-mir-519c hsa-mir-519d hsa-mir-519e hsa-mir-520a hsa-mir-520b hsa-mir-520c hsa-mir-520d hsa-mir-520e hsa-mir-520f hsa-mir-520g hsa-mir-520h
hsa-mir-521-1 hsa-mir-521-2 hsa-mir-522 hsa-mir-523 hsa-mir-524 hsa-mir-525 hsa-mir-526a-1 hsa-mir-526a-2 hsa-mir-526b hsa-mir-527 hsa-mir-532 hsa-mir-539 hsa-mir-542 hsa-mir-544a hsa-mir-544b hsa-mir-545 hsa-mir-548a-1 hsa-mir-548a-2 hsa-mir-548a-3 hsa-mir-548b hsa-mir-548c hsa-mir-548d-1 hsa-mir-548d-2 hsa-mir-550a-1 hsa-mir-550a-2
hsa-mir-550a-3 hsa-mir-550b-1 hsa-mir-550b-2 hsa-mir-551a hsa-mir-552 hsa-mir-557 hsa-mir-561 hsa-mir-564 hsa-mir-567 hsa-mir-569 hsa-mir-570 hsa-mir-571 hsa-mir-572 hsa-mir-574 hsa-mir-575 hsa-mir-577 hsa-mir-582 hsa-mir-583 hsa-mir-584 hsa-mir-589 hsa-mir-590 hsa-mir-591 hsa-mir-592 hsa-mir-593 hsa-mir-595
hsa-mir-596 hsa-mir-598 hsa-mir-599 hsa-mir-600 hsa-mir-601 hsa-mir-602 hsa-mir-603 hsa-mir-605 hsa-mir-608 hsa-mir-610 hsa-mir-611 hsa-mir-612 hsa-mir-614 hsa-mir-615 hsa-mir-616 hsa-mir-617 hsa-mir-619 hsa-mir-621 hsa-mir-622 hsa-mir-624 hsa-mir-625 hsa-mir-627 hsa-mir-628 hsa-mir-629 hsa-mir-630
hsa-mir-632 hsa-mir-633 hsa-mir-635 hsa-mir-636 hsa-mir-637 hsa-mir-638 hsa-mir-640 hsa-mir-641 hsa-mir-642a hsa-mir-642b hsa-mir-646 hsa-mir-647 hsa-mir-648 hsa-mir-650 hsa-mir-652 hsa-mir-654 hsa-mir-655 hsa-mir-657 hsa-mir-658 hsa-mir-659 hsa-mir-660 hsa-mir-661 hsa-mir-662 hsa-mir-663a hsa-mir-663b
hsa-mir-668 hsa-mir-671 hsa-mir-675 hsa-mir-7-1 hsa-mir-7-2 hsa-mir-7-3 hsa-mir-708 hsa-mir-711 hsa-mir-718 hsa-mir-744 hsa-mir-758 hsa-mir-760 hsa-mir-766 hsa-mir-767 hsa-mir-769 hsa-mir-873 hsa-mir-874 hsa-mir-885 hsa-mir-9-1 hsa-mir-9-2 hsa-mir-9-3 hsa-mir-922 hsa-mir-92a-1 hsa-mir-92a-2 hsa-mir-92b
hsa-mir-93 hsa-mir-933 hsa-mir-935 hsa-mir-938 hsa-mir-941-1 hsa-mir-941-3 hsa-mir-941-4 hsa-mir-942 hsa-mir-944 hsa-mir-95 hsa-mir-96 hsa-mir-98 hsa-mir-99a hsa-mir-99b

microRNA set: Coronary artery disease
